Organism: Mus musculus
Source: MSigDB 2026.2.Mm, GO biological process

Members (18):
Rapgef4 Gba1 Fgf12 Trpa1 Npy2r Pawr Gpr35 Ifng Nalf1 Chrna5 Nalcn Kcnc4 Mtnr1b Pyy Fmr1 Unc80 Cntnap2 Unc79

Set: GOBP_REGULATION_OF_NEURONAL_ACTION_POTENTIAL
regulation of neuronal action potential
Exact source: GO:0098908
